Gene list: Autoimmune Vasculitis
Species: Homo sapiens
Database: Harmonizome dataset DisGeNET Gene-Disease Associations
Link: https://www.disgenet.org/browser/0/1/0/C1328843
Set type: disease
Association: gene-disease associations curated from genetic association studies
Measurement: genetic association by data aggregation from genome-wide association and other genetic association studies

Genes (7):
- SLC6A2 (solute carrier family 6 member 2)
- IL2 (interleukin 2)
- EPHB1 (EPH receptor B1)
- MPO (myeloperoxidase)
- PRTN3 (proteinase 3)
- CTSC (cathepsin C)
- ELK3 (ETS transcription factor ELK3)
